Organism: Homo sapiens
Source: Enrichr library Rare Diseases GeneRIF ARCHS4 Predictions
Set type: genes associated with a disease
Resource: https://www.ncbi.nlm.nih.gov/gene/about-generif

Genes (200):
ABAT, ADAM11, ADAM22, ADGRB2, AGAP1, AK5, AKAP6, ANK2, APBA1, APBB1, APLP1, ARHGAP21, ARHGEF9, ARNT2, ASPNAT, ATP1A2, ATP1A3, ATP1B2, ATP2B2, ATP2B3, ATP9A, B3GAT1, BRSK1, BRSK2, BSN,
CA11, CABP1, CACNG7, CADM2, CADM3, CALM1, CAMK2A, CAMK2B, CAMK2N1, CCK, CDK5R1, CEND1, CHD5, CHN1, CHRM1, CLCN4, CLIP3, CLSTN3, CPLX1, CPLX2, CPNE6, CREG2, CTNND2, DCLK1, DIRAS1,
DIRAS2, DLG2, DLG4, DLGAP1, DNAJB2, DNAJC6, DNM1, DNM3, DOCK3, DTNA, ENC1, ENO2, EPB41L1, FAIM2, FAM131B, FAM163B, FAM168A, FBXL16, GABBR1, GABBR2, GABRA1, GABRD, GABRG2, GALNT17, GAS7,
GDI1, GNAO1, GPRC5B, GRIN1, GRIN2A, HAPLN4, HPCAL4, IDS, IQSEC3, JPH3, JPH4, KALRN, KCNA2, KCNC1, KCNJ4, KCNJ9, KCNQ2, KCNS1, KCNT1, KIAA0513, KIF1A, KIF1B, KIF3C, KIF5A, KIF5C,
KNDC1, LGI3, LMTK3, LYNX1, MAP1A, MAP2, MAPK8IP1, MAPK8IP2, MAPRE3, MAPT, MCF2L, MTURN, NAPB, NCAM1, NCDN, NCS1, NDFIP1, NDRG2, NDRG4, NFASC, NGEF, NMNAT2, NRXN1, NRXN2, NSG2,
NYAP1, OLFM1, PACSIN1, PAQR6, PDZD4, PEX5L, PHF24, PHYHIP, PIANP, PLEKHB1, PNMA8B, PPFIA4, PPP2R2C, PREPL, PRKAR1B, PRKCG, PRRT2, PSD, PSD2, PSD3, RAB3A, RAB6B, RAPGEF4, RAPGEF5, RASGRF1,
RIMS3, RP5-1187M17.10, RPH3A, RUNDC3A, SCAMP5, SCD5, SCN1B, SCN2A, SCN2B, SEPTIN3, SEPTIN4, SEPTIN5, SLC12A5, SLC17A7, SLC22A17, SLC6A1, SLC6A17, SLC6A7, SLC8A2, SNAP25, SNAP91, SNCB, SNPH, SPTBN4, SRCIN1,
STX1B, STXBP1, SULT4A1, SV2A, SV2B, SYN1, SYN2, SYNGR1, SYNPR, SYP, SYT1, SYT11, THRA, TMEM130, TMEM151B, TMEM59L, TMOD2, TPPP, TTLL7, TUBB4A, UNC13A, UNC5A, VAMP2, VSNL1, YWHAH

Gene set: Restless legs syndrome susceptibility to 2
